Organism: Saccharomyces cerevisiae S288C
Source: Gene Ontology annotations
Aspect: biological process
Evidence codes: IBA biological aspect of ancestor; IC inferred by curator; IDA direct assay; IEA electronic annotation; IGI genetic interaction; IMP mutant phenotype

Genes annotated directly (6):
- BUD16 (putative pyridoxal kinase BUD16): involved in, IGI with SNO1 PMID:17696614; IGI with SNZ1 PMID:17696614; IMP PMID:17696614
- BUD17 (putative pyridoxal kinase BUD17): involved in, IC PMID:9099727
- PDX3 (pyridoxamine-phosphate oxidase PDX3): involved in, IBA
- SNO1: involved in, IDA PMID:14764090; IEA; IBA
- SNZ1 (pyridoxine biosynthesis protein SNZ1): involved in, IDA PMID:14764090; IEA; IBA
- YGR017W (uncharacterized protein): involved in, IBA

Genes annotated directly: involved in, IEA; IBA (4):
- SNZ3 (pyridoxine biosynthesis protein SNZ3)
- SNO2
- SNO3
- SNZ2 (pyridoxine biosynthesis protein SNZ2)

Complexes and other annotated entities (1):
- SNO1-SNZ1 pyridoxal 5'-phosphate synthase complex: involved in, IDA PMID:14764090

GO term: pyridoxal 5'-phosphate biosynthetic process
The chemical reactions and pathways resulting in the formation of pyridoxal phosphate, pyridoxal phosphorylated at the hydroxymethyl group of C-5, the active form of vitamin B6.
Identifier: GO:0042823
Synonyms: active vitamin B6 biosynthesis; active vitamin B6 biosynthetic process; pyridoxal phosphate anabolism; pyridoxal phosphate biosynthesis; pyridoxal phosphate formation; pyridoxal phosphate synthesis
Parent terms: is a vitamin B6 biosynthetic process; is a pyridoxal 5'-phosphate metabolic process; is a aldehyde biosynthetic process; is a organophosphate biosynthetic process
Child terms with annotated genes: pyridoxal 5'-phosphate salvage (3); 'de novo' pyridoxal 5'-phosphate biosynthetic process (1)
